microRNA set: Ranbp10
Species: Mus musculus
Database: miEAA, miRTarBase mature

microRNAs (8):
mmu-miR-3071-5p, mmu-miR-344e-3p, mmu-miR-344d-3p, mmu-miR-410-3p, mmu-miR-216b-5p, mmu-miR-5119, mmu-miR-216a-5p, mmu-miR-5101
